Organism: Homo sapiens
Source: GenCC gene-disease validity submissions

Genes (3):
- COLEC11 (collectin subfamily member 11): supportive (autosomal recessive, Orphanet) PMID:21258343
- MASP1 (MBL associated serine protease 1): supportive (autosomal recessive, Orphanet) PMID:21258343
- COLEC10 (collectin subfamily member 10): supportive (autosomal recessive, Orphanet) PMID:28301481

Disease: 3MC syndrome
Identifier: MONDO:0017398
